Organism: Drosophila melanogaster
Source: Gene Ontology annotations
Aspect: molecular function
Evidence codes: IBA biological aspect of ancestor; IEA electronic annotation; ISS sequence or structural similarity

Genes annotated directly (1):
- Cpr: enables, IEA; ISS; IBA

GO term: NADPH-hemoprotein reductase activity
Catalysis of the reaction: NADPH + H+ + n oxidized hemoprotein = NADP+ + n reduced hemoprotein.
Identifier: GO:0003958
Synonyms: NADPH-ferrihemoprotein reductase activity; NADPH:cytochrome c reductase activity; NADPH:cytochrome P450 reductase activity
Parent terms: is a oxidoreductase activity, acting on NAD(P)H, heme protein as acceptor
